ZNF263 (part 2 of 4)
Homo sapiens, Harmonizome dataset ENCODE Transcription Factor Targets

zinc finger protein 263.  (NCBI Entrez Gene Database, 10127)

Link: http://www.ncbi.nlm.nih.gov/gene/10127
Set type: transcription factor
Association: target gene-transcription factor associations by binding of transcription factor near transcription start site of gene
Measurement: transcription factor DNA-binding by ChIP-seq

Genes, continued:
SDF2, LOC100132356, FAIM, CD99P1, PCDHGC3, CITED1, C8orf44-SGK3, LMBR1L, SETD1B, PIGF, MBD1, ABHD2, IRF7, ACADL, BUB3, GPR68, ZC3H4, CYBRD1, FZD6, RPLP0, GFOD3P, HTR1E, TMA16, PLAGL2, RNF19B,
ELFN2, TMEM255A, SNORA26, APLP2, UAP1, ENG, KCNK6, ADCY6, RNF113A, RPS2P32, ELAVL1, TIMM22, SERPINI1, LOC100288911, COLEC12, SPRY4, TRPC4, CAMK2B, DCLRE1A, AMER3, CYREN, RPL15, TEKTIP1, OGFRL1, EHHADH,
MTHFD1L, CS, SNRK, CBX2, NOS3, IFT25, NKAIN2, ZBTB37, CHST14, MXRA7, ARPC1A, PHGDH, AKAP11, HOXA9, ISY1-RAB43, PIM3, HPS5, LEMD2, RBAK, LOC729966, SLC22A31, MIR4754, MIR4256, LIN7B, BCL3,
CDC123, PLA2G2A, ATP6V1F, PELI3, RXRA, OLIG3, IPO9, KCND3, TAF5, DPM2, SLC61A1, DYNC2I1, FKBP7, ALKBH3, MIER2, SYNCRIP, TP73, EFNA1, SNORD36B, CDC7, PEX3, SYNDIG1, CARHSP1, FBXO48, CFAP70,
TUBG1, DDX12P, TTC32, ZC3H8, PPP3CA, GATA6, SNORA51, DEPDC1B, CFAP276, BLOC1S4, EPHB3, CR2, TM4SF20, ADAMTS17, TCOF1, CASP2, LURAP1, CATSPERG, PKIG, PDXP, ARL13B, ZKSCAN2, SPRY2, ARL14EP, TRIM65,
SEMA6C, PIR, ZMAT1, INO80, EMC10, TMEM54, HSF2BP, BPHL, ST13, ZNF829, KIF15, MIR663A, LDHB, FANCG, SSR1, DSC1, ABCD4, TESK2, HIBCH, HMBOX1, RPPH1, SYNC, TRMT6, SQLE, FBH1,
RASD2, WIF1, MIR4658, GSTP1, STAG2, MAGEA8, SALL1, PML, BORCS8, OBSL1, KATNAL1, PRKD2, DNASE1L2, PMS2P1, TTC31, ROCK2, EXD2, SURF4, MIR4678, DUSP11, SELENOS, EXOSC8, ASCL4, PUF60, TSPAN33,
TIMM8B, LRP12, SPAG5-AS1, RNF4, LOC729506, ABR, SBK2, ALDH16A1, PLIN3, PGM2, PDE5A, SPACDR, CYTH1, IZUMO1R, C16orf46, KCND1, LIMK1, LOC439994, TPM2, NBAS, PHF21A, THRAP3, EIF2B4, ZNRF3, SRRM2,
PARP4, EXTL2, NUDC, HAUS3, NLGN3, DCUN1D4, TMC7, EML3, ABHD17B, SLC16A4, XPNPEP3, GRB10, FRS2, DNAJC9, ANO3, SNHG10, CISD1, KCTD18, TRIM59, ADAMTS9, KIAA1143, PHRF1, PBK, UBL3, MARCHF5,
TOMM20, CES3, MSH2, NAA40, TBL3, TCEANC, RPS11, EPM2A, HERPUD2, ZNF318, GSAP, C1orf220, RBM4, KHDC1, LOC100133091, ZNF276, STBD1, LINGO3, TENT4B, HNRNPF, PLAAT1, FAT4, ZNF706, NRK, DNAI2,
CAAP1, ETFA, RPS3A, EXO1, GFM2, ERCC2, POFUT4, ATF4, HDGFL3, CDK17, PDE3B, OGFOD1, ENDOD1, RAB6C, HS3ST2, ITGA11, CARD19, C11orf96, LINC00265, TRIM8, TMEM198B, EDA, NOTCH1, AGAP2, ANKS1B,
DICER1, UCKL1-AS1, ZFX, EXOC6B, ELAVL3, SMG9, BASP1, VWA1, FKBP11, FAM120C, PCDHB13, GIGYF2, ZFYVE27, ROGDI, BAALC-AS2, BARHL2, ZNF121, RNF6, ARHGEF15, DUSP12, CENPF, ARPC2, TMEM14B, PROX1, STAC,
HCRTR1, C8orf76, LOC100505622, DKK1, ITPR3, LINC01551, LURAP1L, ST7, TMT1B, PSG3, CSTF2, PKDCC, MIR4716, KCNE3, KCNJ5, ZFP36L1, LOC646938, NUP155, LOC100272217, METTL25, LRRN2, ERMP1, CUL9, DCK, ELMOD3,
GPATCH2L, DNM1L, ZNF211, CAB39L, ADCY4, NKX2-1, ZNF354B, LMAN2L, PITPNC1, RRP9, HASPIN, ZNF669, ACTA2, MTRFR, SLU7, TRIM63, C1QTNF6, MUS81, ARL5A, PLD6, PFKP, SEPTIN7, KANK2, KIF13A, TOX4,
ECHDC2, GMEB2, MCF2L-AS1, WDR53, OSMR, IMP4, RPL7A, PPM1D, HOXA6, PCBD2, EEF1AKMT2, SETD2, CPAP, ZNF385B, PRSS8, RNU6ATAC, FAM41C, CEACAM7, ZNF136, CSF2RB, MBD6, SPSB4, AKAP9, SNORD18A, EPHA10,
NEK6, GLTPD2, MAP3K9, H2BC15, FASTK, UBE3B, DPYD, MAGEA10, DPY19L1, SKOR1, SPOUT1, NRL, POM121C, DNM3, LMF1, CKAP2L, SLC9D1, HOXC4, SYTL4, TLE5, SLC8B1, ADAMTS4, ACAT2, RUSC1, CYP27B1,
RNF11, NUDT21, TMEM43, MIR3689B, TASP1, LARGE1, FBXO46, COL5A1, PTPRD, PLXNB1, ABCD3, PXT1, STOML1, EIF2D, GK, TMEM38A, HMCES, SELENOT, ARHGEF10L, TADA2A, RBMX, HOOK2, TMEM229A, CCDC40, LOC643542,
HDGF, EPM2AIP1, TMEM179B, ATXN3, ITGA3, KCNG3, HDAC10, VMA21, MIR100HG, DDX51, THAP12, CELSR2, PXDN, SWI5, RTF1, CD2AP, IFNAR1, ZNF503-AS2, COL23A1, LIAS, CHST1, PRTFDC1, KIAA1328, PDLIM7, EPS8L2,
PGR, CALR, CACNA2D1, BSG, TMEM50B, YIF1A, PALB2, EIF3J, CYP39A1, ZMYND8, NDC1, HELLS, CPNE3, LOC284578, ASPH, PXK, ARRDC4, PPM1J, MROH7, RAB30, MAPKAPK5, MZB1, DAGLB, IBA57, CNNM2,
ELOVL2, MIR1258, RPL3, DLD, MAP2K2, GLYCTK, PROSER3, NECTIN3, KATNB1, CCN3, PRDX1, CSTF2T, RAI14, DNA2, ABHD5, KRT42P, SNORD88B, CELF6, PIN1, UBQLN4, DOK2, DCANP1, KRI1, PCDHB11, TGIF2-RAB5IF,
RNF145, TNRC18, RCOR3, GGT7, REV1, PLCXD3, LPAR1, ADIPOR2, MAPRE3, OPTN, RRN3, NUP50, NEMP2, RTN4RL2, CD8A, XYLT1, FICD, TMEM8B, RAD54L, NEUROD1, BMS1P4, RUFY1, CREB3L2, DGKK, ZFP69,
ZNF443, TCAIM, SLC25A4, AK1, PSENEN, EFHD1, CUL2, SOCS5, SLURP1, ZNF646, UTP6, NHP2, NDUFS2, APAF1, HOMER1, B4GALT7, GDPD3, CMTR1, TAF3, LOC728743, WDR27, NME9, BRPF3, USP34, KPLCE,
MARCHF3, CAST, RYR3, AIP, TENM4, PDS5A, SERPING1, C6orf89, LIN9, MXD1, POLM, BPNT2, ATP5MJ, NCSTN, FAU, LGALS3BP, FBXO16, PNKP, ROBO3, TMEM87B, AHSA1, FOXN2, TUBA1B, MFSD8, PLA2G4B,
UVSSA, NDFIP2, CDC42SE2, SNORD24, TPGS2, IDNK, NDUFAF7, PARD6B, INHA, FGF21, CCT4, LRRC61, PLCL2, LOC642361, RSPH3, POMT1, HOMER2, CDC37, LOC100131564, GLCE, ULK4, RABEP1, LOC253044, FOXF2, FBXW11,
DHRSX, CCT6A2P, ATE1, ANGPTL5, EVI5L, GFRA3, EZH2, MAP7, ZNHIT1, LHX4, VKORC1, RBMS3, C2orf72, TMEM256-PLSCR3, KREMEN2, CYP46A1, NGF, CHGB, NRTN, ZDHHC24, RPS4X, CHRNA4, BANP, TH, CRISPLD1,
YAP1, DHX29, RNF157, SLC4A8, ADD3, SLC27A6, CHDH, CTTNBP2NL, ZNF222, TIMM50, GTF2I, XPA, MVB12A, THEM4, KLLN, COL6A4P1, EFEMP1, VCL, MGST3, MIR1306, C1QTNF12, EML6, PDLIM3, ARL4D, CRYZ,
SLCO4C1, GCLC, LATS1, C18ORF21, TRMT112, PTPN6, PUM1, NDUFA6, SMG1, YJU2, NCS1, CCAR1, RBM45, OSBPL7, CUZD1, P2RX5, RPS5, CLK4, INTS12, RNF149, ZNF843, HTR3A, MRM3, MALSU1, L3HYPDH,
UBE3C, GNL2, PM20D2, SSH1, ALKAL1, NUDCD3, RPL28, PMAIP1, MEIG1, SCN1B, FRA10AC1, ERLIN1, BRF1, PSMA4, TLCD4-RWDD3, SLC52A2, CDH16, TSC22D1, GAS6, SCD, TMEM25, MIR3653, ZNF740, C10orf95, ZNF165,
NALF1, DPY19L2P2, SMS, GLDC, COQ10A, ZDHHC4, TTC19, ZNF503, CCK, ANXA3, MYG1, PSMG2, MCU, IFT46, MIR3648-1, DDX60L, BBS7, COMMD3, RIMS1, BORCS5, PSMB1, TP53I3, MAN2B2, GPAT3, ARHGAP44,
ST3GAL3, SCGB1A1, NPEPPS, ATG2A, SSC5D, GRN, RNF10, EPB41L4A-AS1, MIR4310, SLC7A10, CRH, GXYLT1, PA2G4, PTPRVP, TSNAXIP1, MTARC1, RSPH1, NFIX, ZNF425, MYO1C, INTS4, KIF12, DYNC1I1, FAM161A, ZIC1,
ACAD8, DBX2, USP2, ANKRD13D, GLO1, YME1L1, PSMB2, SLC7A2, RNF151, PPP6C, RAB6A, DLX6, WDTC1, ZNF566, RPL9, SAMD8, PRICKLE3, PTPN12, IL17RC, REL, NLN, CACNA1S, ZNF142, DNMBP, HYCC2,
EBF3, ZC3H12C, RNU11, NRBF2, ITPKB, SKA2, ZNF264, WDCP, FAM234B, ANKRD27, ATF7, RBM17, ZFAND2B, POMK, MIR1238, SPACA6, TEX2, FGFR3, BSDC1, THBD, DUSP4, RETSAT, ELAPOR1, TAOK2, TLDC2,
BMPR1B, CTNNBIP1, APLN, PPWD1, PARP16, CDK5, DNAJC25, RIDA, SSR4, FAM220A, MIR4449, RAET1G, EPB41L3, ITPKC, PADI2, NDRG4, SNORD50A, GATD3, P4HTM, C1GALT1C1, CST6, FLJ21408, LGALSL, ACAP2, FIGN,
LOC100190940, RHBDL2, DGCR8, SMCR8, C7orf57, NSUN4, PLEKHA5, ADAMTS10, COX5B, TPH2, CBX8, TYMS, SYK, LRRC10B, F11R, SEMA6B, TNFRSF11A, CCDC106, TMEM51-AS1, CD81, BRD7, LRRC58, UBIAD1, BAZ1B, TMEM95,
RPS23, RTKN, ASPHD1, INCA1, SPAG9, ALX1, OCIAD2, STH, GAP43, SDF4, MTFP1, PGAP4, KIAA1217, STX12, PEX11B, MMADHC, FUCA1, ECSIT, SND1, FAM24B, BRD8, PAX6, CPD, PLOD2, SGTB,
LRP1, RALGPS1, RORB, AGO3, TMEM131L, FUT2BP, SCAF1, BCL2L2, IFITM2, PTPRZ1, DGCR5, AASDH, ADRA2A, SAT1, MIR3158-1, CCDC71L, STING1, MOV10, NCKAP1, CCDC68, RFX5, SLC35D2, DUSP10, LOC100130691, RAB6D,
CCL1, PAQR4, CDC42BPG, MYB, FAM3C, ZER1, MRPS23, FBXW2, SNRPC, ZNRF2P2, PVR, BABAM1, ULBP2, RANBP10, STK17A, ATG12, PLEKHM3, AURKAIP1, KIF19, PTGIS, AGAP1, SLC48A1, PIAS1, RBM8A, GRK3,
RITA1, RGS14, MAN2A2, PKN2, CDKN2B-AS1, LUZP6, RTN4, MXI1, SNORD65, EPHX4, GCLM, HCG11, FBF1, SEM1, ITGB2, PHF24, RABAC1, CEP170B, EPN3, LRRC75A, FMN2, SP8, MAN1C1, FAM219B, IWS1,
ZNF573, COX6C, KCNK4, RBPJL, PNMA1, BLOC1S6, FOXO3, SLC35D3, ADAMTS20, GOLGA8B, PHLDB3, USP51, TUBGCP6, CHCHD2, SLC35F2, PITRM1, METTL6, ZMYM5, KCTD8, BCDIN3D, CCNL1, HSPE1, SIM1, PROCR, MATN2,
BCL11A, MIR3689E, RABGGTA, GPRIN3, MIR1292, CXXC4, SBDSP1, CLSPN, GORASP1, H1-0, IL11, ADPGK, SNAP25, LPAR2, CNOT6L, GRB2, FAM120B, SDC2, CEP104, SPRED2, ANKRD31, LPCAT1, SLC35F5, TTC22, NAE1,
PIGH, SRP54, GRK5, VPS9D1, ALDOC, LRRC4B, DGKG, TAGLN, KLF13, EWSR1, KLHDC10, CDCP1, SHKBP1, MIR4466, ABCC3, BHLHE40, LOC284080, CILK1, PHOSPHO2, ERCC5, GAL3ST2, SUDS3, PXYLP1, CLIP2, ANKZF1,
ANKRD30BL, USP27X, SSTR1, DTWD1, MTERF2, PEX12, GARS1, SPIN3, UCP2, RFC1, SMARCA4, CNPY3, MKLN1, GAS2L1, POU2F2, ST20-AS1, MYL10, VAV1, LRRN4, SETD5, GJC2, PROP1, AMOTL1, NCCRP1, MPZL2,
SCG3, SWT1, NDUFA11, NDUFAF4, ENO1, AIMP1, PPP2R3C, ENTR1, ANKMY2, POP5, CNGA3, CFAP298, JARID2, SMPD3, FXYD7, ZMYM1, PDZK1IP1, DDX60, CCNQ, NSMCE3, SLC30A7, EIF4H, KIAA1191, TRAK2, RPS6KA4,
MIR632, CPSF4, ZC3HAV1, DNAJB5, SRSF3, PAN3-AS1, FUBP3, ARL5B, SLC25A5, ZNF195, EIF4G2, ABCC13, PLIN5, HOMER3, CCAR2, INSRR, VPS4B, NIPAL3, PCTP, ZBED6, SLX4, TIAM1, TMEM70, CENPU, PUM2,
NOM1, USO1, CRPPA, NRIP1, ZNF408, SUCO, FOXK1, DUS1L, TRERF1, FBXO33, LAMTOR2, OTOP2, FLNC, CHL1, PLPPR1, RALA, CALCB, GPBP1, SOX13, UBE2Q1, TFE3, HECTD4, TRMT61A, RELL1, VCAN,
QSOX1, REX1BD, LRRK2, SNX11, PLXNC1, AIFM2, UPF1, CD300C, EPHA6, LHX2, ZC3H14, ARMCX6, ZHX1-C8orf76, RHOBTB3, KLHDC8B, NKAIN3, GALNT18, RAB6B, STIL, ZBTB14, ACACA, SCARA5, ZNF385A, ZNG1E, NHSL3,
EGR4, MARCKSL1, RCN1, NTHL1, SRPK2, PIKFYVE, SYPL1, ZNF791, PPIH, KCNH3, CCNC, ZDHHC12, HPRT1, KHDRBS1, C1orf53, UPRT, UGP2, RHOV, TMCO6, KCTD16, LIN54, HOXD8, MIR146B, LMO4, TEDC2,
MCF2L, LYPD1, KPNA5, DNAJC13, LRRC8E, IFT22, TMX1, PPP1R8, TLK2, TLCD3B, P3H1, BCRP2, CRIPT, OGFR, GGACT, DLEU1, EGLN2, ZBTB4, RIPK2, FOXP1, PRKCG, NUDT4B, PLA2G4C, GNG12, PACSIN2,
TUBGCP3, GTF3C3, MRTFA, GRIN2B, MED21, MINK1, DLX2, ZBTB25, RGCC, DNPEP, RGS7BP, DSG2, LOC284632, CYSTM1, ZNF354A, KIF25, ANGEL1, RPN2, TRPM7, GINS2, GDF9, INPP5F, PARL, CBX5, AMPH,
SNORD66, GDAP2, AP1AR, TUBB4B, SDCCAG8, PHPT1, PCM1, LMNTD2, CHRND, THBS3, JAGN1, RB1, S100A11, NUAK2, FGF9, ZFR, NQO1, AUP1, GPR180, CTR9, PRM3, TMEM59L, MPZL1, RHOB, TIA1,
AKAP7, C4orf33, MSMP, NCOA2, NUP210, ARRB2, EPHB6, SNORA10, CXADR, SOX8, ADCYAP1, LAMA4, NSG2, GALNT6, IL12B, UBE2N, TPRXL, ACLY, UBE2Q2P1, RPS6KA2, NUDT18, MCOLN1, ELL3, PJA2, REXO2,
DZIP1L, TRIM23, NDNF, MTF1, MIR7-3HG, PPP2R5E, PIERCE1, DIO3OS, PGAP6, LSM7, RFC3, UBQLN2, ACTR3, B3GNT3, ERN1, MYO1D, AHI1-DT, GFI1, APEH, CFHR4, FBLN1, CYC1, PFN2, GPR176, AP4S1,
RRP1B, RAB4A, RNASET2, UCHL5, TRNP1, ZNF346, C9orf40, MRS2, ORAI1, PRPF39, SUPT7L, GLIPR2, TSR1, KDELR3, CD164L2, ZNF709, CLDN7, ARIH2OS, SVOP, YDJC, CENPM, INA, VAX2, PRDM12, TPD52,
CHAC2, NKX6-2, CWF19L1, SERPINH1, CCDC102A, PLA2G4D, MPP3, GOLT1A, XYLT2, JPX, NUDT5, PHIP, ERCC6L2-AS1, RNF122, MAT1A, ZNF878, KDM8, C9orf78, ANKRD20A8P, VSNL1, MRPS5, GPR62, NUFIP2, TRPM2, SH3BGRL3,
MYSM1, HMGA2, THPO, TMEM68, CXXC5, LZIC, MYO5B, BET1, EIF3I, HIRIP3, FRMD8P1, MRPL47, KIF3C, APOA5, MIR124-1, CDKL2, GSR, SNPH, LGALS1, CCDC186, NINJ1, MAN2A1, SLC25A39, MIR3650, ZBTB33,
LRRC24, CCND2, SCN4B, AFMID, INPP5J, ACBD4, PPM1L, CREB1, OLIG2, PPP4R3B, STMN1, HIGD2A, PSMD6, RTKN2, PNPLA5, SNRPE, NID1, PRKCE, LOXL1, MIR4453HG, GABRQ, KIAA0040, MCUB, RPL37A, TMEM38B,
OGDHL, TIMCC, PFAS, ZNF274, UNK, POLR2B, PIPSL, RPP30, KLK1, TMEM144, C12orf57, EZH1, MIR4758, C10orf88, XBP1, WASL, SOAT1, ATP5F1A, CTNNB1, ST20, CRCT1, NFE2L2, GLRX3, LINC00612, LOC155060,
MAP4K3, LOC100507140, GPR88, AJAP1, NCDN, RPL23AP53, ATP6V1B2, NODAL, PMS2, SUN2, FAM151B, TAMALIN, TATDN2, VASH1, ARHGAP11B, EP300, PPP2R3A, HOXA4, DCAF5, TADA1, PPP1R3G, GON7, TIMELESS, HSD17B11, TBC1D9,
ZDHHC5, KIF1C, FGF14-IT1, XPO7, ZNF619, HBA2, NRN1, FRY, FBXL19, POLR1B, RPL11, MIR3621, TM7SF3, DNER, GATD1, FSTL4, C18orf32, SATB2, NUDT17, VPS29, ARL2BP, LTC4S, MRPS9, TLE4, TMED2,
CORO2B, CIART, PPP3CC, GPR137B, TRIM46, CSNK1E, GPR155, PPP1R7, DDX18, ZNF462, CEACAM5, PTGFR, MFN2, CCDC86, BCAT2, COLGALT1, STK32C, KIF23, TSNAX-DISC1, ZNF300, CLVS2, CPSF6, LKAAEAR1, TAL1, CBR3,
CEP83, TRIM13, WEE1, PHB2, TSC1, RAB18, ARHGEF11, PAPSS2, GLUL, HSD17B1, ZNF524, APEX1, CCDC116, MAGED1, MYO9A, LOXHD1, SENP6, CRYL1, SMIM45, OGA, CD6, PHF11, CLCN5, SYNE1, LOC728752,
KRTCAP2, ERLEC1, CREBZF, LRBA, MAGEC2, GJD3, COL13A1, TRMT61B, PAX3, NAB1, LRRC37BP1, LOC729970, SNORD35B, MIR4284, RAB37, NEK11, SPATA24, INTS9, RASD1, CEP70, ME2, CCDC140, NLGN1, RAD17, GATA4,
IFIT5, SEPSECS, TMEM187, LIF, AMN1, PARP1, ZNF484, SLC75A1, ANGPTL2, PDCD5, WRN, BBS9, RRAS, L1CAM, GPR157, OTUD7B, ZBED5, TYSND1, TMEM123, C1QTNF2, MIR193A, LRFN2, UBE2K, ZSCAN9, SETD6,
ZNF37A, NEMF, MIR4734, DMPK, NHSL2, GINS4, ULBP1, TNNC2, NFE2L3, HDAC7, EFHD2, ARID1A, PRC1, LPP, FSD1L, EPC2, APOM, C1orf50, ETAA1, MCAM, NEUROG2, OAZ1, IFI6, GRIN3B, NDST3,
RALGAPA1, POFUT3, RMI1, MORN1, DENND4B, SAMD4B, IDH3B, MIR4523, ARL6IP1, ITGB8, RCOR2, CATSPERZ, VIPR2, STC1, SLAIN2, ADCY5, DCLK2, MRPL53, SORT1, APOBEC3B, PXDC1, REPS1, KDM1A, ENO1-AS1, GPX1,
NME3, MTG2, KCNN3, ZC3H11A, MIR96, LINC01547, NFKBIL1, SH2D5, PFKFB3, MBNL3, ASNS, DPAGT1, TEP1, EIF2S3, CHD3, FAM156A, FGD1, CROT, TIMP1, GPR27, JDP2, MLLT1, MIR3193, GNPDA1, KLC4,
POLR3C, MAFG, TRAM2, CAMK1, AHDC1, TMTC1, ATP6V1B1, CDH4, CEP72, ZCCHC24, MID1IP1, LSM14B, APP, SIGMAR1, DNAJC14, TEFM, EXOSC2, TBCEL, INTS6L, BRI3BP, LYRM2, NEURL1, ATXN1, SNX2, ZSWIM8,
GGA2, FAHD1, SRSF1, PODNL1, OXLD1, AFG1L, DBH, RAB38, MSH4, R3HDM1, SPART-AS1, DBF4, RUNX1T1, ZBTB16, ADAMTSL4, BOLA3, SLC35B3, FOXJ2, ZNF790, DENND6B, CTDP1, PPP1R3B, UFSP2, DLG5, ENAH,
SNORD1C, LOC729603, ALKBH4, BCL9, TC2N, ZNF79, ATRIP, EME1, ZNF514, PSMD4, DYNLT2, EVA1B, BSCL2, ZNF426, ELF4, GFRA2, PILRA, RWDD3, PLEKHA8, SMAD3, AP3S2, NRSN2, CANX, FKBP10, SPARC,
NAXE, ZNF761, ZNF436-AS1, PTTG1IP, POM121, FNDC3A, SLC9B2, SLC35G2, EGF, IPO8, INPP5E, SLC25A45, PDCD7, SHROOM4, CLDND2, CNOT6, CUEDC2, TTC9B, CHRNA9, SOX21, NABP2, GSTZ1, SCAI, RGS16, SMARCD2,
LGR4, MIR153-1, ELAPOR2, FKBP9, THADA, SLC4A2, GZF1, LOC143666, NKAPP1, TNFAIP3, PCDHB8, CHCHD10, U2AF1, CCDC177, PACS2, KLHL22, COL6A1, SLC35A5, ROR2, SERTAD1, PSMB8, EPHX1, QRFP, LYAR, VCPIP1,
ZFR2, CTXN1, LINC01587, C2CD2, GAPVD1, MICAL3, MADD, TBCC, SZT2, DNAJC27-AS1, MIR141, MAGI2-AS3, CCNL2, ZC3H3, BLTP3A, LINC00471, SYT9, PTGES3, PDE7A, STK17B, TBPL1, FZD3, NAF1, DAPK2, TUBA1C,
POMT2, PRLH, MIR4520-2, H2AC15, NPM3, TTC28-AS1, ERICH6B, TRHDE, LOC100128239, XPO1, C2CD4A, HEXA, KCP, FLVCR1, TIMM17B, FAH, DVL2, DRC8, BIN1, BRD1, ELN, PRICKLE1, TBC1D16, FZD9, SLC7A5,
ASMT, LINC01011, PPP2CA, DSC2, LOC150776, ST3GAL6, ANO4, RAB41, PSMA1, NSUN5, CBX3, TRPC3, RPL7, RPS13, ELF3, TIPRL, ZNF44, SKIDA1, SLC71A3P, UTP14A, BRICD5, SNORA71E, LMNTD1, OLFML2B, UBQLN1,
RPL31, RFC5, RIPPLY2, RUSC2, RUFY2, MIDEAS, FKBP1B, MMAB, SRRT, LINC02381, GSDMD, USF2, CYFIP1, EPAS1, LOC283731, EGR1, PDE4A, ARMCX4, NEXN, PCSK1, BMAL2, BCL2L11, RAP1A, TBC1D19, GNG8,
NPAT, MIR4655, CCDC184, CCT8, MAP2, ZFAND3, GDF11, SMCO4, NHLRC3, GLS2, ZNF747, PTCHD1, LPGAT1, ATAD3A, PSMB6, CRIP1, HTR7P1, RBBP7, DOK1, LOC100130451, FAM43A, MIR183, DDX23, ZNF598, DALRD3,
AGTRAP, ADAMTS14, MTPN, ZNF33A, ZNF398, MOCS3, WDR11, GPSM1, RAB11FIP2, LIG4, CAMKV, MAP3K10, CHRNA10, GAMT, GUCA1A, RBM20, USP35, PNMA2, STRIP1, CADM1, EXOC3L1, KIF1A, BICD1, SH3RF2, IGF2BP3,
BCAM, PACRGL, MARVELD2, DIMT1, MMP9, ZFP2, MATCAP2, MIR4727, HTR5A, ANKAR, MIR4440, CYB5R3, RPL12, PTPRCAP, VWA8, ZNF493, ST6GAL1, IL15, CHST13, NEURL4, HNMT, LTK, CDC20B, NUDT14, AIRIM,
ITPRID2, UQCRC1, RETREG1, GRSF1, SKIC8, ZNF839, TASOR, GNAI1, YKT6, ST3GAL4, PLEKHG1, TRA2A, PTS, HERC6, FBXO38, ARG2, RELN, NR1D2, BAG2, AASS, KCTD21, NEDD4, STX16-NPEPL1, MIR26B, ANAPC16,
TTYH3, MEX3B, H2AC7, DGUOK, GPR108, SEPTIN10, CCDC122, PIBF1, SF3A3, CA5BP1, CSGALNACT2, PKNOX1, CCKBR, FAAP20, NTRK2, CDKL1, SAMD12, SLC16A14, GLB1L3, MIR4683, ANGEL2, CARNMT1, HACL2, APH1B, PPP2R1B,
FRMPD4, PCNX1, HNRNPDL, UBN1, PPP1R13B, VMAC, TRAF6, ZMAT3, STK3, ABCB7, SMIM7, MIRLET7B, AACS, NR2F6, GASK1A, GAS5, SEC24D, MIR3689D2, ITGA5, COL1A1, ZBTB41, DUSP8, MMGT1, GAL3ST4, SOWAHB,
MIR378E, PDK3, VPS13C, RAB10, PBX2, ARPIN-AP3S2, CNR1, YES1, TNS1, HELQ, RAC3, SNORD58C, MDH2, NR1I2, DDHD1, PAWR, IGF2BP1, CES2, HAS3, CCDC7, TRIP12, ADIPOQ, HINT3, BCAR3, CDKN2A,
FAM241B, CCDC80, PON2, SREBF1, EYA1, HNRNPR, FN3KRP, SUGP1, RRM2B, MGARP, MMRN2, NHLH1, SEC11A, PAIP2B, MKRN2, SUSD4, HMGN2, HES6, XKR7, GNG3, GALNT4, CYP1A1, CPNE8, PIGV, TEAD3,
FOXO4, MRPL21, SLC22A17, DDAH1, PER1, CMPK2, AP2A2, TLE2, ATOX1, LRRC14, TNFRSF21, FAM120A, PARP8, VWA5B2, ZNF239, FGD5, ZNF414, ARHGAP27, ZNF780B, DNAJC7, PLXND1, SLC66A1, C1orf210, RHEB, SH3BP1,
EMG1, GSC, MIR3663, CCNE1, SSB, FTH1, CUL4A, LOC399815, STX1A, IDH2, LOC100507194, EMP2, IL15RA, ACER3, XTBD1, TMEM221, CPEB4, ADAMTS3, STX5, SNX10, NUCLEOLIN, CBX4, ASB3, FAM133B, EMILIN3,
NPC1L1, HOOK1, ZMAT5, SLC25A51, COL2A1, MTIF2, PRR5-ARHGAP8, SLC33A1, MOB1B, ABHD12, SNORD54, CCDC90B, PAF1, PHF2P1, UNC45A, SPATA20, NEXMIF, TOR2A, MARS2, GTF2H5, RAN, SLFN11, ACBD7, PIMREG, ARMCX2,
EIF3G, SEC31B, GCKR, PLEKHA1, WDR17, PPIA, ZGPAT, HAUS6, NDUFA2, ID1, NUP54, MIR193B, MIR4740, WNK1, SYCN, LHFPL2, POLR3GL, CASP7, TPD52L1, TUBB6, FZD1, KHDRBS3, KLF5, AGFG2, FAM13B,
MIR210HG, CAMSAP2, ALOX15P1, IFNGR2, RABIF, LINGO1, MRPL19, PRKAB1, RSRC1, SAV1, PHF21B, UQCC3, MIR4674, ZFYVE9, EXPH5, ZNF197, ANTKMT, MME, ODF2, IL17RB, DSEL, NUDT4, RSPO1, PDCD10, EMC6,
SLC25A23, EDARADD, MCFD2, PRKCSH, PRMT3, UACA, EPHA7, AFF1, SF3B2, DYNC1LI1, SMIM12, PLPBP, BAMBI, C22orf15, LOC646626, EXO5, CCDC25, LOC440700, SASS6, FAM221B, CIRSR, IMMP2L, PIDD1, COXFA4, CNOT7,
THAP6, GPT, ARAP2, NHEG1, GATA3, SUFU, TMEM39B, CCDC22, CIB2, HUNK, LSM14A, PDCD2, ZEB1, PAFAH2, FEM1B, NOVA2, DRD1, RPH3A, GPBAR1, CLSTN3, CD320, TUSC1, COG2, MIR3684, SLC25A53,
DRC7, SLC16A2, RBPMS, SUCLG2, MAGOHB, CCDC144CP, AP2M1, TTC17, PDE4DIP, CDC50A, ITPR2, GALNT3, SHISA8, PSMD1, GABRE, CSAD, USP37, EPHA5, RHOA, C2orf68, ST7-OT4, SCRN3, NUDT13, ADIRF, BMP6,
PTGER3, TIMM13, TWSG1, FBXL6, KIF21A, APPL2, CDKN3, ZNF513, MED22, DYNC1I2, CHST2, TACC2, COL9A3, ARPC4-TTLL3, MGAT4A, PLPPR5, CACNA2D3, G3BP2, COX20, TMEM185A, CPLX2, MIR125A, ITGA6, TRIM44, TRIM6-TRIM34,
FIBIN, CENPA, RPL18, UBASH3B, EIF6, TMEM216, OXNAD1, SLC1A5, ATPAF2, ARPP19, LOC100128531, RCAN2, SGPP1, TBK1, RNU12, SNORD78, FZD2, MIR3199-2, EGR3, SHC2, ERGIC1, NDUFV3, GADD45G, RANBP3, CNP,
TNNI3, C4orf46, TMEM65, GUSBP11, TOMM20L, IL9, ERI1, SPRTN, SLC35D4, THOC1, SLC1A3, CPN2, ZNF627, DMAC2, DNAJC11, HAS2, FZD7, CNOT2, ZNF367, UPP1, MUCL1, NAPEPLD, ARPC3, ANAPC2, MSX2,
CIRBP-AS1, B4GALT2, WT1-AS, ARSJ, PHYH, GPX8, TATDN1, NHLRC4, PRDX3, PLEKHJ1, TSC22D3, NKX6-3, TIMM44, LOC100192426, DLX4, CHTF18, UBL7, SLC25A15, GOLGA1, S100A4, LOC392232, TNFRSF4, RESF1, FAM124A, IGFBP3,
DTNB, NIN, SNORA14B, UTP25, EDNRA, LOC100132891, PFN4, TBR1, HEY2, SNORA3A, KLK8, WWC3, BCL2L13, KANK1, CA2, GBF1, WNT11, RAB5C, CYP17A1, FASN, THG1L, FIMP1, LCN10, IVD, PIK3R2,
UBE2E1, COL9A2, SPIRE1, ACSF3, PPP6R1, FGF17, MIR1908, ZNF487, ATOH8, FOXA1, CASC2, U2SURP, MYMK, PPP1R37, MYCL, ALG14, EIF2A, CDHR5, AVPR1A, H2AC20, EIF5AL1, VWA2, OPN1SW, KCNH4, HTATIP2,
CLCNKA, MAP3K1, ELMO1, KAAG1, HOXC8, BRI3, WDR47, RABEP2, H3C2, NFE2, ZNF678, THAP10, CNPY1, MRPS34, NICOL1, SLC35B4, TMEM263, NXPH4, RAB3IL1, MIR4715, USP49, PHYKPL, HDLBP, TMEM51, HAR1B,
NUDT10, CHST10, DYNLT4, SFXN2, ATP6V0E2, TRIM14, SIX5, DUSP9, ELP1, ALOXE3, PMPCA, DUSP6, RUNDC3B, UBE2D4, ARHGEF37, CCN2, ZNF25, SOX7, RNASEL, C12orf42, UBXN6, FAM24B-CUZD1, PLEKHB2, COA5, SIRT6,
TLX1, CPVL, PNPLA7, LOC100505549, TKT, KCNA6, RTL5, RPL39L, MIR4321, SLC43A2, C15orf40, SYNGR3, H2AC6, KAT6B, SPINT1, ZNF248, NPNT, ODAD3, WASHC2A, ARFGEF1, KIFAP3, LAS1L, HLX, MIR3939, ZNF593,
LOC283856, DLGAP1, LOC286190, ABHD17A, SCNM1, MIR196B, HEATR1, SLC15A1, MIR1281, LRRC20, NR4A3, SP9, ABCB10, PJVK, SFR1, EIF4EBP2, ZNF512, ST6GALNAC5, GSTM3, HSPG2, MED31, RPL39, PRKAG1, TCEAL1, KCNA3,
ZNF71, CIZ1, TBC1D15, SLC25A27, TMC8, ACTR8, FNDC1, RERG, SPATA13, RSAD1, DPF2, MDH1, B3GAT3, ZNF525, PSMB3, CAMK4, TMEM145, COX5A, RPS2, LRATD1, HNRNPC, PDGFC, PDCL3, ZNF14, RPL36,
TAX1BP1, SLC66A3, MRE11, RPL7L1, VSTM2L, SDCBP2, EYA4, ACTB, SRP72, CDIN1, SEMA3F, TNKS2, PIGW, KNCN, TCP11L1, DAP3, UCHL3, POC1B-GALNT4, PRR29, ST7-AS1, INTS14, CHIC1, RAD23B, CFAP69, CASC15,
MRPL40, VPS4A, GLT8D1, MIR4632, WHAMMP2, ZNF568, DFFA, CEP85, SLC35F1, SVIL, IGSF9, SSU72, SLC44A1, WDR88, KCNA10, TMEM74B, SPTBN2, TUT4, MATCAP1, VAMP2, DRC9, MYO6, MINDY2, NFYC, PIN4,
COL27A1, SIM2, EDIL3, GOLM1, KRT8P41, AP3B1, PTPN23, TAFAZZIN, MAZ, SNORA64, SNX9, SHARPIN, SNORD57, H2AC25, SCT, APC2, TSPAN2, ZFP64, EYA2, RHPN2, SSTR2, MIR4687, SNX14, CDCA3, C20orf203,
OTX1, SFN, SERTAD4, GALNTL6, DYM, APPL1, AK5, TRO, RNASE3, MYO1E, ZNF33B, ISG20L2, CCDC38, TPRA1, PPP2R5A, PLA2G12A, RDH11, VSIG2, ZNF688, HELB, GALNT7, MIR4728, CNOT4, SOX11, MALT1,
LZTR1, TAGLN2, RASGRF1, CERS2, TMEM203, ZNF749, ENOX2, ZBTB7C, CNPPD1, ZNF697, HSF2, SERPINB1, ANKMY1, FAN1, LANCL1, STARD8, CHLSN, RAPGEF6, LOC646862, BYSL, FURIN, SHROOM1, MFHAS1, MBIP, COBL
